GO term: calcium channel activity
Species: Xenopus laevis
Database: Gene Ontology annotations
Description: Enables the energy-independent facilitated diffusion of a calcium ion through a transmembrane aqueous pore or channel.
Identifier: GO:0005262
Parent terms: is a monoatomic cation channel activity; is a calcium ion transmembrane transporter activity
Child terms with annotated genes: voltage-gated calcium channel activity (17); store-operated calcium channel activity (1); ligand-gated calcium channel activity (7)
Aspect: molecular function
Evidence codes: IEA electronic annotation

Genes annotated directly: enables, IEA (22):
- ryr3.L (ryanodine receptor 3 L homeolog)
- itpr1.S (inositol 1,4,5-trisphosphate receptor type 1 S homeolog)
- trpv5.L (transient receptor potential cation channel, subfamily V, member 5 L homeolog)
- trpv6.L (transient receptor potential cation channel, subfamily V, member 6 L homeolog)
- ryr1.L (ryanodine receptor 1 (skeletal) L homeolog)
- mcub.S (mitochondrial calcium uniporter dominant negative beta subunit S homeolog)
- trpv1.L (transient receptor potential cation channel, subfamily V, member 1 L homeolog)
- trpc4.L (transient receptor potential cation channel, subfamily C, member 4 L homeolog)
- mcub.L (mitochondrial calcium uniporter dominant negative beta subunit L homeolog)
- trpc1.L (transient receptor potential cation channel, subfamily C, member 1 L homeolog)
- trpc5.S (transient receptor potential cation channel, subfamily C, member 5 S homeolog)
- tmco1.S (transmembrane and coiled-coil domains 1 S homeolog)
- cat1.L (calcium transporter 1 L homeolog)
- tmem37.L (transmembrane protein 37 L homeolog)
- mcu.S (mitochondrial calcium uniporter S homeolog)
- trpc1.S (transient receptor potential cation channel, subfamily C, member 1 S homeolog)
- XB5813854.L (provisional ortholog of ankyrin repeat domain 52 L homeolog)
- trpc5.L (transient receptor potential cation channel, subfamily C, member 5 L homeolog)
- itpr1.L (inositol 1,4,5-trisphosphate receptor type 1 L homeolog)
- trpv1.S (transient receptor potential cation channel, subfamily V, member 1 S homeolog)
- mcu.L (mitochondrial calcium uniporter L homeolog)
- tmem37.S (transmembrane protein 37 S homeolog)

Further genes annotated to more specific terms (21):
cacnb3.L, cacng1.S, cacna1i.L, cacnb3.S, cacnb1.L, cacna1b.S, grin2a.L, orai1.S, cacna1s.S, ncs1.L, cacna1c.S, cacnb4.S, cacng4.L, cacng4.S, cacnb4.L, cacnb2.L, grin1.L, cacnb2.S, cacng1.L, grik2.S, cacnb1.S
